Organism: Danio rerio
Source: FishEnrichr library GO Biological Process 2018
Set type: genes annotated to a Gene Ontology biological process

Genes (13):
rhoh si:dkey-6b12 rhoga rhogc rhogb rac3a rhobtb2b rhobtb2a si:dkey-263f15 rhobtb1 havcr1 rac3b rhogd

Gene list: engulfment of apoptotic cell (GO:0043652)
